Organism: Homo sapiens
Source: Enrichr library DSigDB
Set type: genes related to a drug: targets, kinase assay hits, perturbation signatures and literature links
Resource: http://tanlab.ucdenver.edu/DSigDB/DSigDBv1.0/

Genes (18):
- ABCB1 (ATP binding cassette subfamily B member 1)
- ABCB11 (ATP binding cassette subfamily B member 11)
- ABCC1 (ATP binding cassette subfamily C member 1 (ABCC1 blood group))
- ABCC2 (ATP binding cassette subfamily C member 2)
- ALB (albumin)
- ATF6 (activating transcription factor 6)
- ATXN2 (ataxin 2)
- CASP9 (caspase 9)
- CYP1A1 (cytochrome P450 family 1 subfamily A member 1)
- CYP3A4 (cytochrome P450 family 3 subfamily A member 4)
- HSPA5 (heat shock protein family A (Hsp70) member 5)
- IDH1 (isocitrate dehydrogenase (NADP(+)) 1)
- IL1B (interleukin 1 beta)
- IL6 (interleukin 6)
- INS (insulin)
- MRGPRX1 (MAS related GPR family member X1)
- SLCO1A2 (solute carrier organic anion transporter family member 1A2)
- TNF (tumor necrosis factor)

Set: SAQUINAVIR CTD 00007257
